# NFIC (nuclear factor I C) (part 2 of 3)

Organism: Homo sapiens
Source: TFLink, small- and large-scale evidence

Targets, continued:
GPD2, GPER1, GPHRA, GPHRB, GPI, GPKOW, GPM6A, GPM6B, GPN1, GPN2, GPN3, GPNMB, GPR107, GPR108, GPR132, GPR137, GPR141, GPR146, GPR148, GPR15, GPR152, GPR155, GPR157, GPR158, GPR15LG,
GPR160, GPR171, GPR174, GPR176, GPR18, GPR180, GPR183, GPR19, GPR20, GPR3, GPR33, GPR34, GPR35, GPR37, GPR39, GPR45, GPR55, GPR62, GPR63, GPR65, GPR78, GPR82, GPR84, GPR87, GPR88,
GPRASP3, GPRC5B, GPRC5C, GPRIN1, GPS2, GPSM2, GPSM3, GPT, GPT2, GPX1, GPX2, GPX3, GPX4, GRAMD1B, GRAMD2A, GRAMD2B, GRAP2, GRB2, GRB7, GREB1, GREM2, GREP1, GRHL1, GRHL2, GRIA1,
GRIFIN, GRIK4, GRIN3B, GRIPAP1, GRK3, GRK4, GRK5, GRK6, GRM2, GRM4, GRN, GRPEL2, GRSF1, GRXCR1, GSAP, GSDMC, GSE1, GSK3A, GSK3B, GSKIP, GSN, GSPT1, GSR, GSS, GSTA1,
GSTA4, GSTA5, GSTCD, GSTK1, GSTM3, GSTO1, GSTO2, GSTP1, GSTZ1, GSX2, GTF2A1, GTF2B, GTF2E1, GTF2E2, GTF2F2, GTF2H1, GTF2H3, GTF2H4, GTF2I, GTF2IRD1, GTF3C1, GTF3C2, GTF3C3, GTF3C4, GTF3C5,
GTF3C6, GTPBP2, GTPBP3, GTPBP4, GTPBP6, GTSE1, GUCA2A, GUCD1, GUCY1A2, GUCY1B1, GUF1, GUK1, GULP1, GUSB, GVQW3, GXYLT2, GYG2, GYPB, GYPC, GYPE, GYS1, GZF1, GZMA, H1-0, H1-10,
H1-2, H1-3, H1-4, H1-5, H2AC11, H2AC12, H2AC14, H2AC20, H2AC21, H2AC4, H2AC6, H2AC7, H2AJ, H2AX, H2AZ1, H2AZ2, H2BC11, H2BC12, H2BC13, H2BC14, H2BC15, H2BC17, H2BC18, H2BC21, H2BC3,
H2BC4, H2BC5, H2BC9, H3-3A, H3C1, H3C15, H4C1, HAAO, HACD2, HACD3, HACD4, HACE1, HACL1, HACL2, HADHA, HAGH, HAGHL, HAL, HAND2, HAPLN1, HAPLN3, HAPSTR1, HARS1, HARS2, HAS2,
HASPIN, HAT1, HAUS2, HAUS4, HAUS5, HAUS6, HAUS7, HAUS8, HAVCR2, HAX1, HBA1, HBE1, HBEGF, HBG1, HBG2, HBP1, HBS1L, HCAR3, HCFC1, HCFC2, HCLS1, HCN2, HDAC1, HDAC2, HDAC4,
HDAC5, HDAC6, HDAC7, HDAC8, HDAC9, HDGF, HDGFL2, HDIP1, HDLBP, HDX, HEATR1, HEATR5A, HEATR5B, HEBP1, HEBP2, HECTD1, HECTD2, HECTD3, HECTD4, HECW2, HEG1, HELB, HELQ, HELT, HELZ,
HELZ2, HEMGN, HEMK1, HEPACAM, HEPH, HERC1, HERC3, HERC4, HERC5, HERPUD1, HES1, HES2, HES3, HES4, HES5, HES6, HEXA, HEXB, HEXD, HEXIM1, HEXIM2, HEY1, HEY2, HGD, HGF,
HGFAC, HGH1, HGS, HGSNAT, HHATL, HHLA2, HIBADH, HIBCH, HIF1AN, HIGD1A, HIKESHI, HILPDA, HINFP, HINT2, HINT3, HIP1, HIPK1, HIPK3, HIRA, HIVEP1, HIVEP2, HIVEP3, HJURP, HJV, HLA-A,
HLA-B, HLA-C, HLA-DMA, HLA-DMB, HLA-DPB1, HLA-DQA1, HLA-DRA, HLA-DRB1, HLCS, HLF, HLTF, HLX, HM13, HMBS, HMCES, HMCN2, HMG20A, HMGA1, HMGA2, HMGB1, HMGB2, HMGB3, HMGCL, HMGCLL1, HMGCR,
HMGCS1, HMGCS2, HMGN2, HMGN4, HMGN5, HMGXB3, HMGXB4, HMMR, HMOX1, HMOX2, HMSD, HMX3, HNF1A, HNF1B, HNF4A, HNMT, HNRNPA0, HNRNPA1, HNRNPA2B1, HNRNPA3, HNRNPAB, HNRNPC, HNRNPD, HNRNPDL, HNRNPF,
HNRNPH1, HNRNPH2, HNRNPH3, HNRNPK, HNRNPL, HNRNPLL, HNRNPR, HNRNPU, HNRNPUL1, HNRNPUL2, HNRNPUL2-BSCL2, HOGA1, HOMER1, HOMER2, HOOK2, HOOK3, HOPX, HORMAD2, HOXA1, HOXA4, HOXA6, HOXA7, HOXA9, HOXB13, HOXB3,
HOXB5, HOXB6, HOXB7, HOXB8, HOXC5, HOXC6, HOXD1, HOXD10, HOXD13, HOXD3, HOXD8, HP, HP1BP3, HPCAL1, HPD, HPDL, HPF1, HPN, HPR, HPS1, HPS4, HPS5, HPS6, HPSE, HPX,
HR, HRAS, HRC, HRCT1, HRH1, HRH3, HROB, HS2ST1, HS3ST3A1, HS6ST3, HSBP1, HSBP1L1, HSCB, HSD11B1L, HSD11B2, HSD17B11, HSD17B14, HSD17B2, HSD17B4, HSD17B8, HSDL1, HSDL2, HSF2BP, HSF4, HSP90AA1,
HSP90B1, HSPA1A, HSPA1B, HSPA4, HSPA4L, HSPA5, HSPA6, HSPA8, HSPA9, HSPB1, HSPB2, HSPB2-C11orf52, HSPB3, HSPB6, HSPB9, HSPBAP1, HSPD1, HSPE1, HSPE1-MOB4, HSPG2, HSPH1, HTATSF1, HTD2, HTR1D, HTR3A,
HTR5A, HTRA1, HTRA2, HTT, HUS1, HYAL1, HYAL2, HYCC2, HYLS1, HYPK, IARS1, IBTK, ICAM1, ICAM2, ICAM4, ICE1, ICE2, ICMT, ID1, ID2, ID3, ID4, IDE, IDH1, IDH3A,
IDH3B, IDI1, IDNK, IDO1, IDUA, IER2, IER3, IER5, IER5L, IFFO1, IFI16, IFI27, IFI27L1, IFI30, IFI44, IFI44L, IFIH1, IFIT1, IFIT2, IFIT3, IFITM1, IFITM2, IFITM3, IFNG, IFNGR1,
IFNGR2, IFNLR1, IFRD1, IFRD2, IFT122, IFT140, IFT20, IFT25, IFT38, IFT46, IFT52, IFT54, IFT56, IFT74, IFT80, IFT88, IFTAP, IGBP1, IGDCC3, IGDCC4, IGF1, IGF1R, IGF2, IGF2BP1, IGF2BP2,
IGF2BP3, IGF2R, IGFBP1, IGFBP3, IGFBP5, IGFBP6, IGFL4, IGFLR1, IGHD3-10, IGHD5-12, IGHD6-13, IGHJ5, IGHJ6, IGHM, IGHMBP2, IGHV3-21, IGHV3-48, IGKV4-1, IGLV3-12, IGLV3-21, IGLV6-57, IGLV8-61, IGSF10, IGSF21, IGSF22,
IGSF23, IGSF9, IK, IKBIP, IKBKB, IKBKE, IKBKG, IKZF1, IKZF2, IKZF3, IKZF4, IKZF5, IL10, IL10RB, IL11, IL11RA, IL12A, IL12RB1, IL13RA1, IL15, IL16, IL17F, IL17RB, IL18R1, IL18RAP,
IL1B, IL1R1, IL1R2, IL1RAP, IL1RN, IL20, IL21R, IL23A, IL23R, IL27, IL2RA, IL31RA, IL32, IL33, IL34, IL3RA, IL40, IL4I1, IL4R, IL5, IL5RA, IL6, IL6ST, IL7, IL7R,
ILDR1, ILF2, ILF3, ILK, IMMP1L, IMMP2L, IMMT, IMPA1, IMPA2, IMPACT, IMPDH1, IMPDH2, INA, INAFM1, INAFM2, INAVA, INCA1, INCENP, INF2, ING1, ING2, ING3, ING4, INHA, INHBE,
INIP, INKA1, INO80B, INO80B-WBP1, INO80C, INO80D, INPP1, INPP4B, INPP5A, INPP5D, INPP5F, INPP5J, INPPL1, INSIG1, INSIG2, INSM1, INSR, INSYN2B, INTS1, INTS10, INTS11, INTS12, INTS13, INTS14, INTS15,
INTS2, INTS4, INTS5, INTS6, INTS6L, INTS8, INTS9, INTU, IP6K2, IPMK, IPO11, IPO13, IPO4, IPO7, IPO8, IPPK, IQANK1, IQCB1, IQCC, IQCH, IQCN, IQGAP1, IQGAP2, IQSEC2, IQSEC3,
IQUB, IRAG2, IRAK2, IREB2, IRF1, IRF2, IRF2BP1, IRF2BP2, IRF2BPL, IRF3, IRF4, IRF5, IRF6, IRF7, IRF8, IRF9, IRGM, IRGQ, IRS1, IRS2, IRS4, IRX4, IRX5, ISCA2, ISCU,
ISG15, ISG20, ISG20L2, ISL1, ISLR, ISLR2, ISM1, ISOC1, ISOC2, IST1, ISX, ISY1, ISYNA1, ITCH, ITFG1, ITFG2, ITGA1, ITGA10, ITGA11, ITGA2, ITGA2B, ITGA3, ITGA4, ITGA5, ITGA7,
ITGAE, ITGAL, ITGAV, ITGAX, ITGB1, ITGB1BP1, ITGB1BP2, ITGB2, ITGB3BP, ITGB4, ITGB5, ITGB6, ITGB7, ITGB8, ITGBL1, ITIH1, ITIH2, ITIH4, ITK, ITM2A, ITM2C, ITPA, ITPKB, ITPKC, ITPR1,
ITPR2, ITPR3, ITPRID2, ITPRIP, ITPRIPL1, ITPRIPL2, ITSN1, ITSN2, IVD, IVL, IVNS1ABP, IWS1, IZUMO1, IZUMO4, JADE1, JADE2, JAG1, JAG2, JAGN1, JAK1, JAK2, JAK3, JAM2, JAML, JARID2,
JAZF1, JCAD, JCHAIN, JDP2, JKAMP, JMJD1C, JMJD4, JMJD6, JMJD7, JMJD8, JMY, JOSD1, JOSD2, JPH4, JPT1, JPT2, JRK, JRKL, JSRP1, JUN, JUNB, JUND, JUP, KALRN, KANK1,
KANK2, KANSL1, KANSL1L, KANSL2, KANSL3, KANTR, KARS1, KAT14, KAT2A, KAT2B, KAT5, KAT6A, KAT6B, KAT7, KAT8, KATNA1, KATNAL1, KATNB1, KATNBL1, KAZALD1, KAZN, KBTBD11, KBTBD2, KBTBD3, KBTBD4,
KBTBD6, KBTBD7, KCMF1, KCNA2, KCNA6, KCNAB2, KCNB1, KCNC1, KCNE3, KCNF1, KCNG3, KCNH2, KCNH3, KCNH6, KCNH8, KCNIP3, KCNIP4, KCNJ3, KCNJ4, KCNJ5, KCNJ5-AS1, KCNK1, KCNK13, KCNK2, KCNK5,
KCNK6, KCNK9, KCNMB2, KCNN3, KCNN4, KCNQ1, KCNQ2, KCNQ5, KCP, KCTD1, KCTD10, KCTD11, KCTD13, KCTD14, KCTD20, KCTD3, KCTD5, KCTD6, KCTD7, KCTD8, KCTD9, KDELR1, KDELR2, KDM1A, KDM2A,
KDM2B, KDM3A, KDM3B, KDM4A, KDM4B, KDM4C, KDM4D, KDM5A, KDM5B, KDM5C, KDM5D, KDM6A, KDM6B, KDM7A, KDSR, KEL, KHDC1, KHDC4, KHDRBS2, KHK, KHNYN, KHSRP, KIAA0232, KIAA0319, KIAA0319L,
KIAA0513, KIAA0586, KIAA0825, KIAA0930, KIAA1143, KIAA1191, KIAA1217, KIAA1328, KIAA1586, KIAA1755, KIAA1958, KIAA2012, KIAA2013, KICS2, KIDINS220, KIF11, KIF12, KIF13A, KIF14, KIF15, KIF16B, KIF18A, KIF18B, KIF1B, KIF1C,
KIF20B, KIF21A, KIF21B, KIF22, KIF25, KIF26A, KIF26B, KIF2A, KIF2C, KIF3A, KIF3B, KIF5B, KIF9, KIFAP3, KIFBP, KIFC1, KIFC3, KIN, KIR3DX1, KIRREL2, KIRREL3, KLB, KLC1, KLC4, KLF10,
KLF11, KLF13, KLF14, KLF16, KLF3, KLF5, KLF6, KLF7, KLHDC10, KLHDC2, KLHDC3, KLHDC4, KLHDC7A, KLHDC8A, KLHDC8B, KLHDC9, KLHL12, KLHL14, KLHL17, KLHL18, KLHL2, KLHL20, KLHL23, KLHL24, KLHL26,
KLHL27, KLHL28, KLHL29, KLHL3, KLHL32, KLHL33, KLHL5, KLHL6, KLHL9, KLK2, KLKB1, KLLN, KLRD1, KLRF1, KLRG1, KLRK1, KMO, KMT2A, KMT2B, KMT2C, KMT2D, KMT2E, KMT5A, KMT5B, KMT5C,
KNDC1, KNG1, KNL1, KNSTRN, KNTC1, KPNA1, KPNA4, KPNA7, KPNB1, KPTN, KRABD2, KRABD3, KRABD5, KRAS, KRCC1, KRI1, KRR1, KRT13, KRT14, KRT15, KRT17, KRT18, KRT19, KRT23, KRT36,
KRT40, KRT5, KRT7, KRT75, KRT8, KRT80, KRT86, KRTAP12-1, KRTAP2-3, KRTAP2-4, KRTAP21-3, KRTAP3-1, KRTAP5-10, KRTAP5-7, KRTCAP3, KSR1, KTI12, KTN1, KY, KYAT1, KYAT3, KYNU, L2HGDH, L3HYPDH, L3MBTL1,
LACC1, LACTB2, LAIR1, LAMA2, LAMA3, LAMA4, LAMA5, LAMB1, LAMB2, LAMB3, LAMC1, LAMC2, LAMC3, LAMP1, LAMTOR1, LAMTOR2, LAMTOR3, LAMTOR5, LANCL1, LANCL2, LANCL3, LAP3, LAPTM4A, LARGE1, LARGE2,
LARP1, LARP1B, LARP4, LARP4B, LARP6, LARP7, LARS1, LAS1L, LASP1, LASP1NB, LAT2, LATS1, LATS2, LAX1, LBHD1, LBR, LCAT, LCE1F, LCK, LCMT1, LCMT2, LCN2, LCN8, LCN9, LCOR,
LCORL, LCP1, LCT, LDAH, LDB1, LDB2, LDB3, LDHA, LDHD, LDLR, LDLRAD3, LDLRAD4, LDLRAP1, LEAP2, LEFTY2, LEMD1, LEMD2, LEMD3, LENG8, LEO1, LEPR, LEPROT, LETM1, LETM2, LETMD1,
LFNG, LGALS1, LGALS14, LGALS2, LGALS3, LGALS3BP, LGALS8, LGALSL, LGI4, LGMN, LGR4, LGR5, LHCGR, LHFPL2, LHPP, LHX1, LHX4, LIAS, LIFR, LIG1, LIG3, LIG4, LILRB1, LILRB4, LIMA1,
LIMCH1, LIMD1, LIMD2, LIMK1, LIMK2, LIMS1, LIMS2, LIN37, LIN54, LIN7A, LIN7B, LIN7C, LIN9, LINC02898, LINC03040, LINC03041, LINGO1, LINS1, LIPA, LIPH, LIPT1, LITAF, LITAFD, LIX1L, LKAAEAR1,
LLGL1, LLGL2, LLPH, LMAN2, LMAN2L, LMBR1, LMBRD1, LMBRD2, LMCD1, LMF2, LMLN, LMNA, LMNB1, LMNTD1, LMNTD2, LMO2, LMO7, LMTK1, LMTK2, LMX1B, LNPEP, LNPK, LNX1, LNX2, LOC100505841,
LOC112694756, LOC400499, LOC402624, LOC440313, LOC645967, LONP1, LONP2, LONRF1, LOX, LOXL1, LOXL2, LOXL4, LPA, LPAR6, LPCAT1, LPCAT3, LPGAT1, LPIN1, LPIN2, LPP, LPXN, LRATD2, LRBA, LRCH1, LRCH3,
LRCH4, LRCOL1, LRFN4, LRIF1, LRIG1, LRIG2, LRIG3, LRMDA, LRP10, LRP11, LRP12, LRP2, LRP2BP, LRP3, LRP5L, LRP6, LRPAP1, LRPPRC, LRR1, LRRC1, LRRC10B, LRRC17, LRRC2, LRRC20, LRRC25,
LRRC27, LRRC28, LRRC31, LRRC32, LRRC34, LRRC36, LRRC37A, LRRC37A3, LRRC3C, LRRC40, LRRC41, LRRC42, LRRC43, LRRC45, LRRC46, LRRC47, LRRC49, LRRC52, LRRC56, LRRC57, LRRC58, LRRC59, LRRC61, LRRC63, LRRC69,
LRRC7, LRRC71, LRRC74B, LRRC75B, LRRC8A, LRRC8D, LRRC8E, LRRCC1, LRRFIP1, LRRFIP2, LRRIQ3, LRRK1, LRRN4, LRSAM1, LSAMP, LSG1, LSM1, LSM10, LSM11, LSM14A, LSM14B, LSM5, LSM6, LSM7, LSM8,
LSP1, LSR, LTAP1, LTB4R2, LTBP1, LTBP2, LTBP3, LTBP4, LTBR, LTF, LTK, LTO1, LUC7L, LUC7L2, LUC7L3, LUM, LURAP1, LURAP1L, LUZP1, LY6G5C, LY6K, LY86, LY9, LY96, LYG2,
LYL1, LYN, LYNX1, LYPD1, LYPD5, LYPLA2, LYPLAL1, LYRM1, LYRM2, LYRM4, LYRM9, LYSET, LYSMD1, LYSMD3, LYSMD4, LYST, LYZ, LYZL2, LZIC, LZTFL1, LZTR1, LZTS2, M1AP, M6PR, MAB21L1,
MAB21L3, MAB21L4, MACC1, MACF1, MACIR, MACO1, MACROD1, MACROD2, MAD1L1, MAD2L1, MAD2L1BP, MAD2L2, MADCAM1, MADD, MAEA, MAF, MAF1, MAFA, MAFB, MAFF, MAFG, MAFK, MAG, MAGED2, MAGEF1,
MAGI1, MAGI3, MAGOH, MAGOHB, MAIP1, MAJIN, MAK, MAK16, MAL, MAL2, MALL, MALRD1, MALSU1, MALT1, MAMDC2, MAML1, MAML2, MAML3, MAN1A1, MAN1A2, MAN1B1, MAN1C1, MAN2A2, MAN2B1, MAN2B2,
MAN2C1, MANBAL, MANEA, MANEAL, MANSC1, MAP1A, MAP1B, MAP1LC3B, MAP1LC3B2, MAP1S, MAP2, MAP2K1, MAP2K2, MAP2K3, MAP2K6, MAP3K1, MAP3K10, MAP3K11, MAP3K12, MAP3K13, MAP3K14, MAP3K15, MAP3K2, MAP3K20, MAP3K21,
MAP3K3, MAP3K5, MAP3K6, MAP3K7, MAP3K7CL, MAP3K8, MAP4, MAP4K1, MAP4K2, MAP4K4, MAP4K5, MAP6D1, MAPDA, MAPK1, MAPK10, MAPK11, MAPK12, MAPK13, MAPK14, MAPK1IP1L, MAPK3, MAPK6, MAPK8, MAPK8IP2, MAPK8IP3,
MAPKAP1, MAPKAPK3, MAPKAPK5, MAPKBP1, MAPRE1, MAPT, MARCHF10, MARCHF2, MARCHF4, MARCHF5, MARCHF6, MARCHF7, MARCHF8, MARCKS, MARCKSL1, MARF1, MARK1, MARK2, MARK3, MARK4, MARS1, MARVELD1, MARVELD2, MARVELD3, MAS1,
MASP1, MAST4, MASTL, MAT1A, MAT2A, MAT2B, MATCAP1, MATCAP2, MATK, MATN1, MATN2, MATN3, MATR3, MAU2, MAVS, MAX, MAZ, MB, MB21D2, MBD3L1, MBD4, MBD5, MBD6, MBIP, MBL2,
MBLAC1, MBLAC2, MBNL1, MBNL2, MBNL3, MBOAT1, MBOAT2, MBOAT4, MBOAT7, MBP, MBTD1, MBTPS1, MBTPS2, MC1R, MCAM, MCAT, MCC, MCCC1, MCCC2, MCEE, MCF2L, MCF2L2, MCFD2, MCIDAS, MCL1,
MCM10, MCM2, MCM3AP, MCM4, MCM5, MCM7, MCM8, MCMBP, MCOLN1, MCOLN3, MCPH1, MCRIP2, MCRS1, MCTP1, MCTP2, MDC1, MDFI, MDH1, MDH2, MDK, MDM2, MDM4, MDN1, ME1, ME2,
MEA1, MEAK7, MECOM, MED12L, MED13, MED13L, MED15, MED16, MED18, MED20, MED21, MED22, MED23, MED24, MED25, MED26, MED27, MED28, MED30, MED4, MED6, MED7, MED8, MED9, MEF2A,
MEF2B, MEF2C, MEF2D, MEFV, MEGF6, MEI1, MEIG1, MEIS1, MEIS2, MELK, MELTF, MEMO1, MEOX1, MEP1A, MEPCE, MERTK, MESP1, MEST, MET, METAP1D, METAP2, METRN, METRNL, METTL1, METTL13,
METTL14, METTL15, METTL18, METTL21A, METTL23, METTL25, METTL25B, METTL26, METTL2A, METTL2B, METTL3, METTL4, METTL5, METTL6, METTL8, MEX3A, MEX3C, MEX3D, MFAP2, MFAP3, MFAP3L, MFAP4, MFF, MFGE8, MFHAS1,
MFN1, MFN2, MFSD1, MFSD11, MFSD2A, MFSD6, MFSD8, MGA, MGAT1, MGAT4A, MGAT4B, MGAT5, MGAT5B, MGLL, MGME1, MGP, MGRN1, MGST1, MGST2, MGST3, MIA2, MIA3, MIB1, MIB2, MICAL1,
MICAL2, MICAL3, MICALL2, MICOS13, MICU1, MID1IP1, MIDEAS, MIDN, MIEF1, MIEF2, MIEN1, MIER1, MIER3, MIF4GD, MIGA1, MIIP, MILR1, MIMS1, MINAR1, MINDY1, MINDY2, MINDY4, MINPP1, MIOX, MIPEP,
MIR1915HG, MIS12, MIS18A, MIS18BP1, MISO1, MISP, MISP3, MITD1, MIX23, MKI67, MKKS, MKLN1, MKNK1, MKNK2, MKRN1, MKRN2, MKRN2OS, MKRN3, MKS1, MLEC, MLH1, MLIP, MLKL, MLLT10, MLLT11,
MLLT3, MLLT6, MLPH, MLST8, MLX, MLXIPL, MLYCD, MMAA, MMAB, MMD, MME, MMEL1, MMP10, MMP16, MMP17, MMP2, MMP7, MMRN2, MMS19, MMUT, MNAT1, MND1, MNDA, MNMIP1, MNS1,
MNT, MNX1, MOB2, MOB3A, MOB3C, MOCS3, MOGAT1, MOGAT3, MOGS, MOK, MON2, MORC2, MORC3, MORF4L1, MORF4L2, MORN1, MOSMO, MOSPD2, MOV10, MOV10L1, MOXD1, MPC1, MPC2, MPDU1, MPDZ,
MPEG1, MPG, MPHOSPH10, MPHOSPH6, MPHOSPH9, MPIG6B, MPLKIP, MPND, MPO, MPP1, MPP2, MPP3, MPP4, MPP7, MPPE1, MPPED2, MPRIP, MPST, MPV17L2, MPZL1, MPZL2, MPZL3, MRAS, MRE11, MRFAP1,
MRFAP1L1, MRGBP, MRGPRF, MRM1, MRM2, MRM3, MRO, MROH6, MROH8, MRPL1, MRPL10, MRPL11, MRPL13, MRPL15, MRPL16, MRPL17, MRPL19, MRPL2, MRPL20, MRPL21, MRPL22, MRPL24, MRPL27, MRPL28, MRPL3,
MRPL30, MRPL33, MRPL34, MRPL35, MRPL36, MRPL37, MRPL38, MRPL39, MRPL40, MRPL41, MRPL43, MRPL44, MRPL45, MRPL46, MRPL47, MRPL48, MRPL50, MRPL51, MRPL53, MRPL54, MRPL55, MRPL57, MRPL58, MRPL9, MRPS10,
MRPS11, MRPS15, MRPS16, MRPS17, MRPS18A, MRPS18B, MRPS18C, MRPS2, MRPS21, MRPS22, MRPS23, MRPS25, MRPS27, MRPS31, MRPS33, MRPS35, MRPS5, MRPS6, MRPS7, MRRF, MRTFA, MRTO4, MS4A1, MS4A13, MS4A14,
MS4A6A, MS4A7, MS4A8, MSANTD2, MSANTD3, MSC, MSGN1, MSH4, MSH5, MSH6, MSI2, MSL1, MSL2, MSL3, MSLN, MSLNL, MSMB, MSMO1, MSMP, MSN, MSRB1, MSRB3, MST1, MST1R, MSTO1,
MT1HL1, MT1X, MT2A, MT3, MTA1, MTA2, MTAP, MTARC1, MTBP, MTCH2, MTCL1, MTCL2, MTCP1, MTDH, MTERF1, MTERF2, MTERF3, MTERF4, MTF1, MTF2, MTFP1, MTFR1, MTFR2, MTG1, MTG2,
MTHFD1, MTHFD1L, MTHFD2, MTHFD2L, MTHFR, MTHFS, MTIF2, MTIF3, MTLN, MTMR10, MTMR12, MTMR14, MTMR2, MTMR3, MTMR4, MTMR9, MTO1, MTOR, MTPAP, MTR, MTREX, MTRF1, MTRF1L, MTRFR, MTRNR2L3,
MTSS1, MTSS2, MTTP, MTUS1, MTX2, MUC12, MUC15, MUC17, MUC2, MUC5AC, MUC5B, MUL1, MUS81, MUTYH, MVB12A, MVB12B, MVD, MVK, MVP, MX1, MX2, MXD1, MXD3, MXD4, MYADM,
MYADML2, MYB, MYBBP1A, MYBL2, MYBPC1, MYBPC2, MYBPH, MYC, MYCBP2, MYCL, MYCN, MYD88, MYDGF, MYEF2, MYEOV, MYG1, MYH10, MYH11, MYH9, MYL11, MYL12A, MYL12B, MYL4, MYL6, MYL6B,
MYL9, MYLIP, MYLK3, MYNN, MYO10, MYO15A, MYO15B, MYO16, MYO18A, MYO18B, MYO1A, MYO1B, MYO1C, MYO1D, MYO1E, MYO1G, MYO3B, MYO5B, MYO5C, MYO7A, MYO7B, MYO9A, MYO9B, MYOF, MYRFL,
MYRIP, MYSM1, MZB1, MZF1, MZT2A, N4BP1, N4BP2, N4BP2L1, N4BP2L2, NAA20, NAA35, NAA38, NAA40, NAA50, NAA60, NAAA, NAALADL2, NAB1, NAB2, NABP1, NABP2, NACA, NACC1, NADK, NADK2,
NADSYN1, NAE1, NAF1, NAGK, NAGLU, NAGPA, NALCN, NAMPT, NANOS1, NANOS3, NANP, NANS, NAP1L1, NAP1L4, NAP1L5, NAPA, NAPEPLD, NAPRT, NAPSA, NARF, NARS1, NAT1, NAT10, NAT2, NAT8,
NAT9, NATD1, NAV1, NAV2, NAXD, NAXE, NBAS, NBDY, NBEA, NBEAL1, NBN, NBPF1, NBPF15, NCAM1, NCAPD2, NCAPD3, NCAPG, NCAPG2, NCAPH, NCAPH2, NCBP1, NCBP2, NCBP2AS2, NCBP3, NCDN,
NCEH1, NCF2, NCF4, NCK1, NCOA1, NCOA2, NCOA3, NCOA4, NCOA5, NCOA6, NCOA7, NCOR1, NCOR2, NCR2, NCS1, NCSTN, NDC1, NDC80, NDE1, NDEL1, NDOR1, NDRG1, NDRG2, NDRG3, NDST1,
NDST2, NDST3, NDUFA1, NDUFA10, NDUFA11, NDUFA12, NDUFA13, NDUFA2, NDUFA5, NDUFA6, NDUFA7, NDUFA9, NDUFAB1, NDUFAF1, NDUFAF3, NDUFAF5, NDUFAF6, NDUFAF7, NDUFAF8, NDUFB10, NDUFB3, NDUFB5, NDUFB6, NDUFB7, NDUFB9,
NDUFC1, NDUFC2, NDUFC2-KCTD14, NDUFS1, NDUFS2, NDUFS3, NDUFS4, NDUFS6, NDUFS7, NDUFS8, NDUFV1, NDUFV2, NDUFV3, NEBL, NECAB2, NECAB3, NECAP2, NECTIN1, NECTIN4, NEDD4, NEDD4L, NEDD9, NEFH, NEFM, NEGR1,
NEIL2, NEIL3, NEK1, NEK10, NEK2, NEK3, NEK5, NEK6, NEK7, NEK8, NEK9, NELFA, NELFB, NELFCD, NELFE, NEMF, NEMP1, NEMP2, NEO1, NET1, NEU1, NEURL1B, NEURL2, NEURL4, NEUROD2,
NEUROD4, NEUROG2, NEUROG3, NEXN, NF1, NF2, NFAM1, NFAT5, NFATC1, NFATC2, NFATC3, NFATC4, NFE2, NFE2L1, NFE2L2, NFE2L3, NFIA, NFIB, NFIC, NFIL3, NFIX, NFKB1, NFKB2, NFKBIA, NFKBID,
NFKBIE, NFKBIL1, NFKBIZ, NFU1, NFX1, NFXL1, NFYC, NGB, NGDN, NGEF, NGLY1, NHEJ1, NHERF1, NHERF2, NHLRC1, NHLRC2, NHLRC3, NHLRC4, NHS, NHSL1, NIBAN1, NIBAN2, NIBAN3, NICOL1, NID1,
NIF3L1, NIFK, NIM1K, NIN, NINJ1, NINL, NIPA1, NIPA2, NIPAL3, NIPBL, NIPSNAP1, NIPSNAP2, NISCH, NIT2, NKAIN1, NKAIN4, NKAP, NKD1, NKD2, NKG7, NKIRAS1, NKIRAS2, NKTR, NKX1-2, NKX6-1,
NKX6-3, NLE1, NLGN2, NLK, NLN, NLRC4, NLRP1, NLRP3, NLRP6, NLRX1, NMB, NMD3, NME1, NME2, NME6, NME7, NMI, NMNAT1, NMNAT2, NMRAL1, NMRK1, NMT1, NMT2, NMU, NMUR1,
NNMT, NNT, NOA1, NOAZFP, NOB1, NOC3L, NOC4L, NOCT, NOD1, NOD2, NODAL, NOG, NOL10, NOL11, NOL12, NOL3, NOL4, NOL4L, NOL6, NOL7, NOL8, NOL9, NOLC1, NOM1, NOP10,
NOP14, NOP16, NOP2, NOP53, NOP56, NOP58, NOP9, NOS1, NOS3, NOSIP, NOTCH1, NOTCH2NLA, NOTUM, NOXA1, NOXO1, NPAS2, NPAS3, NPAT, NPC1, NPC1L1, NPC2, NPDC1, NPEPPS, NPHP1, NPIPB2,
NPL, NPLOC4, NPM1, NPM3, NPPB, NPR3, NPRL3, NPTN, NPTXR, NPW, NPY, NPY1R, NQO1, NQO2, NR0B2, NR1D1, NR1D2, NR1H2, NR1H3, NR1H4, NR1I3, NR2C1, NR2C2, NR2C2AP, NR2E3,
NR2F1, NR2F2, NR2F6, NR3C1, NR3C2, NR4A2, NR4A3, NR5A1, NR6A1, NRAP, NRAS, NRBP1, NRBP2, NRCAM, NRDC, NRDE2, NREP, NRG1, NRG2, NRG4, NRGN, NRIP1, NRIP2, NRIP3, NRL,
NRN1L, NRP1, NRP2, NRSN2, NRXN3, NSA2, NSD2, NSFL1C, NSG2, NSL1, NSMAF, NSMCE1, NSMCE2, NSMCE3, NSMCE4A, NSMF, NSRP1, NSUN2, NSUN3, NSUN4, NSUN5, NSUN6, NT5C, NT5C1A, NT5C2,
NT5C3B, NT5DC2, NT5DC3, NT5DC4, NT5E, NTAN1, NTHL1, NTMT1, NTN4, NTRK1, NTRK2, NUAK1, NUB1, NUBP1, NUBP2, NUBPL, NUCB2, NUCKS1, NUDC, NUDCD1, NUDCD2, NUDCD3, NUDT1, NUDT13, NUDT15,
NUDT16, NUDT16L1, NUDT17, NUDT19, NUDT3, NUDT4, NUDT4B, NUDT5, NUDT7, NUDT8, NUDT9, NUF2, NUFIP1, NUFIP2, NUMA1, NUMB, NUMBL, NUP107, NUP133, NUP153, NUP155, NUP160, NUP188, NUP205, NUP214,
NUP37, NUP42, NUP43, NUP50, NUP54, NUP62, NUP85, NUP93, NUPR1, NUS1, NUSAP1, NUTF2, NUTM1, NVL, NWD1, NXF1, NXN, NXNL2, NXPE3, NXT1, NXT2, NYX, OARD1, OAT, OAZ1,
OAZ2, OAZ3, OBI1, OBSCN-AS1, OBSL1, OCC1, OCEL1, OCIAD1, OCRL, ODAD1, ODAD3, ODAD4, ODAPH, ODC1, ODF1, ODR4, OGA, OGDH, OGDHL, OGFOD2, OGFOD3, OGG1, OGN, OGT, OIP5,
OLA1, OLFM1, OLFML3, OMA1, OMD, OPA1, OPA3, OPN1SW, OPN3, OPN4, OPRL1, OR10K1, OR13C2, OR13J1, OR2F2, OR2T27, OR4D11, OR51B5, OR52N2, OR7G3, ORAI3, ORC1, ORC2, ORC3, ORC4,
ORC5, ORMDL1, ORMDL3, OS9, OSBP, OSBP2, OSBPL10, OSBPL1A, OSBPL3, OSBPL5, OSBPL6, OSBPL7, OSBPL8, OSBPL9, OSER1, OSGEP, OSGEPL1, OSGIN1, OSGIN2, OSMR, OSR1, OSR2, OST4, OSTC, OSTF1,
OSTM1, OTOA, OTOG, OTOS, OTUB1, OTUB2, OTUD1, OTUD3, OTUD4, OTUD5, OTUD6B, OTUD7B, OTULIN, OTULINL, OVOL1, OVOL2, OXA1L, OXCT1, OXLD1, OXNAD1, OXR1, OXSM, OXSR1, OXTR, P2RX1,
P2RX6, P2RX7, P2RY10, P2RY11, P2RY12, P2RY8, P3H2, P3H4, P4HA1, P4HA2, P4HA3, P4HB, PA2G4, PAAT, PABPC1, PABPC4, PABPC4L, PABPN1, PACC1, PACS1, PACSIN1, PACSIN2, PADI1, PADI4, PAFAH1B1,
PAFAH1B2, PAFAH1B3, PAFAH2, PAG1, PAH, PAICS, PAIP1, PAIP2, PAIP2B, PAK1, PAK1IP1, PAK4, PAK6, PALB2, PALD1, PALLD, PALM, PALM2AKAP2, PALM3, PALMD, PALS1, PALS2, PAM, PAM16, PAMR1,
PAN2, PAN3, PANK1, PANK2, PANK3, PANK4, PANO1, PANX1, PAPLN, PAPOLA, PAPOLG, PAPPA, PAPSS2, PAQR7, PAQR8, PARD6B, PARG, PARK7, PARL, PARM1, PARN, PARP1, PARP10, PARP12, PARP14,
PARP15, PARP16, PARP2, PARP3, PARP4, PARPBP, PARVA, PARVB, PASK, PATL2, PATZ1, PAX2, PAX8, PAXBP1, PAXIP1, PAXX, PBK, PBLD, PBRM1, PBX1, PBX2, PBX3, PBX4, PBXIP1, PCBD2,
PCBP1, PCBP2, PCBP3, PCBP4, PCCA, PCCB, PCDH1, PCDH18, PCDH9, PCDHGB7, PCDHGC3, PCDHGC5, PCED1A, PCF11, PCGF2, PCGF3, PCGF5, PCID2, PCIF1, PCK1, PCK2, PCLAF, PCM1, PCMTD1, PCNP,
PCNT, PCNX4, PCSK1, PCSK5, PCSK7, PCTP, PCYOX1L, PCYT1A, PCYT2, PDAP1, PDCD1, PDCD10, PDCD11, PDCD1LG2, PDCD2L, PDCD6, PDCD6IP, PDE11A, PDE12, PDE2A, PDE3B, PDE4A, PDE4B, PDE4C, PDE4D,
PDE6B, PDE6D, PDE7A, PDE7B, PDE8A, PDE9A, PDF, PDGFA, PDGFB, PDGFC, PDGFRA, PDGFRB, PDHA1, PDHB, PDHX, PDIA3, PDIA4, PDIA5, PDK1, PDK2, PDK3, PDK4, PDLIM1, PDLIM2, PDLIM4,
PDLIM7, PDP1, PDP2, PDPR, PDS5A, PDS5B, PDSS2, PDXDC1, PDXK, PDXP, PDZD2, PDZD7, PDZD8, PDZK1, PDZK1IP1, PDZRN3, PDZRN4, PEA15, PEAK1, PEAR1, PEBP1, PECAM1, PECR, PEDS1, PEDS1-UBE2V1,
PEF1, PEG10, PELI1, PELO, PELP1, PEMT, PEPD, PER1, PER2, PER3, PERM1, PES1, PET117, PEX1, PEX10, PEX11B, PEX11G, PEX12, PEX13, PEX16, PEX19, PEX3, PEX39, PEX5L, PEX6,
PFDN1, PFDN4, PFDN6, PFKFB1, PFKFB3, PFKL, PFKM, PFN1, PFN2, PFN4, PGAM2, PGAM5, PGAP1, PGAP3, PGAP6, PGBD2, PGBD4, PGC, PGD, PGF, PGK1, PGLYRP2, PGM1, PGM2, PGM2L1,
PGM3, PGP, PGRMC2, PGS1, PHACTR1, PHACTR2, PHACTR4, PHAF1, PHB1, PHB2, PHC2, PHC3, PHETA1, PHF1, PHF12, PHF13, PHF19, PHF20, PHF21A, PHF23, PHF24, PHF3, PHF5A, PHF7, PHGDH,
PHIP, PHKA1, PHKA2, PHKB, PHKG1, PHKG2, PHLDA1, PHLDA2, PHLDA3, PHLDB1, PHLPP1, PHLPP2, PHOSPHO2, PHRF1, PHTF2, PHYH, PHYHD1, PHYHIP, PHYKPL, PI16, PI3, PI4K2B, PI4KA, PIBF1, PICALM,
PIDD1, PIERCE2, PIEZO1, PIF1, PIGA, PIGB, PIGBOS1, PIGC, PIGF, PIGG, PIGK, PIGL, PIGM, PIGN, PIGO, PIGQ, PIGS, PIGT, PIGV, PIGW, PIGX, PIGY, PIGZ, PIK3AP1, PIK3C2A,
PIK3C2G, PIK3C3, PIK3CA, PIK3CB, PIK3CG, PIK3IP1, PIK3R1, PIK3R2, PIK3R3, PIK3R4, PIK3R5, PIK3R6, PIKFYVE, PILRA, PIM1, PIM3, PIN1, PIN4, PINK1, PINX1, PIP4K2B, PIP4K2C, PIP4P1, PIP4P2, PIP5KL1,
PIPOX, PIR, PISD, PITHD1, PITPNA, PITPNC1, PITPNM1, PITPNM2, PITX1, PITX3, PIWIL2, PIWIL4, PJA2, PJVK, PKD1, PKD1L2, PKD2L2, PKDCC, PKHD1L1, PKIG, PKLR, PKM, PKN1, PKN2, PKNOX1,
PKNOX2, PKP1, PKP2, PKP4, PLA1A, PLA2G12A, PLA2G2E, PLA2G3, PLA2G4B, PLA2G4C, PLA2G4D, PLA2G4F, PLA2G6, PLAA, PLAAT1, PLAAT4, PLAC8, PLAC9, PLAG1, PLAGL1, PLAGL2, PLAT, PLAU, PLAUR, PLBD1,
PLBD2, PLCB1, PLCB2, PLCD1, PLCD4, PLCE1, PLCG1, PLCG2, PLCH1, PLCH2, PLCL1, PLCL2, PLCXD1, PLCXD2, PLD1, PLD2, PLD3, PLD6, PLEC, PLEK, PLEK2, PLEKHA1, PLEKHA2, PLEKHA3, PLEKHA6,
PLEKHA7, PLEKHA8, PLEKHB2, PLEKHD1, PLEKHF1, PLEKHF2, PLEKHG1, PLEKHG2, PLEKHG3, PLEKHG4, PLEKHG4B, PLEKHG5, PLEKHG6, PLEKHG7, PLEKHH1, PLEKHH2, PLEKHH3, PLEKHJ1, PLEKHM1, PLEKHM3, PLEKHO1, PLEKHO2, PLEKHS1, PLGRKT, PLIN1,
PLIN4, PLIN5, PLK1, PLK2, PLK3, PLK4, PLLP, PLOD2, PLP2, PLPBP, PLPP3, PLPP4, PLPP6, PLPPR1, PLS1, PLS3, PLSCR1, PLSCR4, PLSCR5, PLVAP, PLXDC1, PLXNA2, PLXNA4, PLXNB1, PLXNB2,
PLXNB3, PLXNC1, PLXND1, PM20D2, PMCH, PMEL, PMF1, PMFBP1, PML, PMP22, PMPCA, PMPCB, PMS1, PMS2, PMVK, PNISR, PNKD, PNKP, PNLIPRP1, PNMA8C, PNMT, PNN, PNO1, PNOC, PNP,
PNPLA1, PNPLA2, PNPLA6, PNPLA7, PNPLA8, PNPO, PNRC1, PNRC2, POC1B, POC5, PODN, PODXL, POFUT1, POFUT2, POFUT3, POFUT4, POGLUT1, POGLUT2, POGLUT3, POGZ, POLA1, POLA2, POLD1, POLD2, POLD3,
POLD4, POLDIP2, POLDIP3, POLE, POLE2, POLE3, POLE4, POLG, POLG2, POLI, POLK, POLL, POLM, POLR1A, POLR1B, POLR1C, POLR1D, POLR1F, POLR1G, POLR1H, POLR2A, POLR2B, POLR2C, POLR2D, POLR2E,
POLR2G, POLR2H, POLR2I, POLR2J, POLR2K, POLR2L, POLR2M, POLR3A, POLR3B, POLR3C, POLR3D, POLR3E, POLR3G, POLRMT, POM121, POM121C, POM121L2, POMGNT1, POMGNT2, POMK, POMP, POMT2, POMZP3, PON1, PON2,
POP1, POP4, POP7, POPDC2, POR, POT1, POU1F1, POU2AF1, POU2F1, POU2F3, POU3F2, POU5F1B, POU6F1, PPA1, PPA2, PPAN, PPARA, PPARD, PPARGC1B, PPAT, PPCDC, PPEF1, PPFIA1, PPFIA4, PPFIBP2,
PPHLN1, PPIA, PPIB, PPIC, PPIE, PPIF, PPIG, PPIH, PPIL1, PPIL2, PPIL3, PPIL4, PPIL6, PPIP5K2, PPL, PPM1A, PPM1B, PPM1D, PPM1F, PPM1H, PPM1J, PPM1K, PPM1M, PPME1, PPP1CB,
PPP1CC, PPP1R10, PPP1R11, PPP1R12A, PPP1R12B, PPP1R12C, PPP1R13B, PPP1R13L, PPP1R14C, PPP1R15A, PPP1R15B, PPP1R16A, PPP1R16B, PPP1R18, PPP1R1B, PPP1R2, PPP1R35, PPP1R37, PPP1R3B, PPP1R3C, PPP1R3D, PPP1R3F, PPP1R3G, PPP1R8, PPP1R9A,
PPP1R9B, PPP2CB, PPP2R1A, PPP2R1B, PPP2R2A, PPP2R3A, PPP2R3B, PPP2R3C, PPP2R5A, PPP2R5B, PPP2R5C, PPP2R5E, PPP3CA, PPP3CB, PPP3CC, PPP3R1, PPP4C, PPP4R1, PPP4R2, PPP4R3A, PPP4R3B, PPP5C, PPP5D1P, PPP6C, PPP6R1,
PPP6R2, PPP6R3, PPRC1, PPTC7, PPWD1, PQBP1, PRAME, PRAMEF9, PRAP1, PRC1, PRCC, PRCD, PRCP, PRDM1, PRDM10, PRDM11, PRDM15, PRDM2, PRDM8, PRDX1, PRDX2, PRDX3, PRDX4, PRDX5, PRDX6,
PREB, PRELID1, PRELID2, PRELID3B, PREPL, PREX1, PRG2, PRG4, PRH1, PRICKLE1, PRICKLE4, PRIM2, PRIMA1, PRIMPOL, PRKAA1, PRKAB1, PRKAB2, PRKACA, PRKAG1, PRKAG2, PRKAR1A, PRKAR1B, PRKAR2A, PRKAR2B, PRKCD,
PRKCE, PRKCH, PRKCI, PRKCSH, PRKD1, PRKD2, PRKD3, PRKDC, PRKN, PRKRA, PRKRIP1, PRL, PRLR, PRMT1, PRMT2IP, PRMT3, PRMT5, PRMT6, PRMT7, PRMT9, PRND, PRNP, PROC, PROCA1, PRODH2,
PROKR1, PROM2, PRORP, PROSER1, PROSER3, PROX2, PROZ, PRPF18, PRPF19, PRPF3, PRPF31, PRPF38A, PRPF4, PRPF40A, PRPF40B, PRPF6, PRPSAP1, PRPSAP2, PRR11, PRR12, PRR13, PRR14L, PRR15, PRR15L, PRR16,
PRR18, PRR27, PRR3, PRR34, PRR35, PRR36, PRR4, PRR5, PRR5L, PRR7, PRRC2A, PRRC2B, PRRC2C, PRRG2, PRRG4, PRRT1B, PRRT2, PRRT4, PRRX1, PRSS1, PRSS12, PRSS2, PRSS22, PRSS23, PRSS27,
PRSS55, PRTG, PRUNE2, PRXL2B, PRXL2C, PSAT1, PSCA, PSD, PSD4, PSEN1, PSEN2, PSIP1, PSMA1, PSMA3, PSMA6, PSMA7, PSMB1, PSMB10, PSMB3, PSMB6, PSMB7, PSMB9, PSMC1, PSMC2, PSMC3,
PSMC3IP, PSMC4, PSMC6, PSMD1, PSMD11, PSMD13, PSMD14, PSMD3, PSMD5, PSMD6, PSMD7, PSMD8, PSME2, PSME3, PSME3IP1, PSMF1, PSMG2, PSMG3, PSMG4, PSORS1C1, PSORS1C2, PSPH, PSTK, PSTPIP2, PTAR1,
PTBP1, PTBP3, PTCD1, PTCD2, PTCH1, PTCH2, PTDSS1, PTDSS2, PTEN, PTER, PTGDS, PTGER2, PTGER4, PTGES2, PTGES3, PTGFR, PTGFRN, PTGR2, PTGR3, PTGS2, PTHLH, PTK2, PTK2B, PTK6, PTK7,
PTMA, PTMS, PTOV1, PTP4A1, PTP4A2, PTP4A3, PTPA, PTPDC1, PTPN1, PTPN11, PTPN12, PTPN13, PTPN18, PTPN2, PTPN21, PTPN22, PTPN23, PTPN4, PTPN6, PTPN7, PTPN9, PTPRCAP, PTPRE, PTPRF, PTPRG,
PTPRH, PTPRJ, PTPRK, PTPRO, PTPRS, PTPRU, PTRH1, PTRH2, PTS, PTTG1, PTTG2, PTX3, PUDP, PUF60, PUM1, PUM2, PUM3, PURB, PUS10, PUS3, PUSL1, PVALB, PVRIG, PWWP2A, PWWP3A,
PXDC1, PXDN, PXK, PXMP2, PXN, PXT1, PXYLP1, PYCR2, PYGB, PYGL, PYGO2, PYM1, PYROXD1, PYROXD2, PYURF, QARS1, QDPR, QKI, QPCTL, QRICH1, QRSL1, QSER1, QSOX1, QSOX2, QTMAN,
QTRT1, R3HCC1, R3HDM1, R3HDM2, R3HDML, RAB11A, RAB11B, RAB11FIP1, RAB11FIP3, RAB11FIP5, RAB12, RAB13, RAB14, RAB17, RAB18, RAB1A, RAB20, RAB23, RAB24, RAB25, RAB26, RAB27A, RAB28, RAB29, RAB2B,
RAB30, RAB31, RAB33B, RAB34, RAB35, RAB37, RAB38, RAB3C, RAB3GAP1, RAB3GAP2, RAB3IL1, RAB40A, RAB40C, RAB42, RAB4A, RAB4B, RAB5A, RAB5B, RAB5IF, RAB6A, RAB7A, RAB7B, RAB8A, RAB8B, RAB9A,
RABEP2, RABEPK, RABGAP1L, RABGEF1, RABGGTA, RABGGTB, RABIF, RABL2B, RAC2, RACGAP1, RAD17, RAD18, RAD21, RAD21L1, RAD23A, RAD23B, RAD50, RAD51AP1, RAD51B, RAD51C, RAD51D, RAD52, RAD54B, RAD54L, RAD9A
